FAM169BP (Homo sapiens): relations recorded in curated interaction databases

FAM169BP interacts with ADGRV1 (BioGRID) [PMID 33961781]; GFPT1 (BioGRID) [PMID 33961781]; MIPEP (BioGRID) [PMID 33961781].